# motor neuron apoptotic process (GO:0097049)

Organism: Rattus norvegicus
Source: miEAA, GO Annotations indirect mature

microRNAs (6):
rno-miR-15b-5p, rno-miR-1-3p, rno-miR-16-5p, rno-miR-141-3p, rno-miR-133a-5p, rno-miR-34a-5p
